Phenotype: utilization of carbon source: decreased (trehalose)
Species: Saccharomyces cerevisiae S288C
Database: Saccharomyces Genome Database phenotype annotations
Parent terms: is a utilization of carbon source: decreased

Genes whose perturbation gives this phenotype (1):
- ATH1 (alpha,alpha-trehalase ATH1): null, heterozygous diploid PMID:8647289
